Methyl Eugenol
Homo sapiens, Probes & Drugs

Targets (6):
- ALDH1A1 (aldehyde dehydrogenase 1 family member A1): biochemical pActivity 4.5
- AMPC: biochemical pActivity 5.0
- OLR1 (oxidized low density lipoprotein receptor 1): biochemical pActivity 4.02
- PPARA (peroxisome proliferator activated receptor alpha): cellular pActivity 4.33
- PPARD (peroxisome proliferator activated receptor delta): cellular pActivity 4.3
- PPARG (peroxisome proliferator activated receptor gamma): cellular pActivity 4.4
